Organism: Rattus norvegicus
Source: miEAA, GO Annotations indirect mature

microRNAs (9):
- rno-miR-1-3p
- rno-miR-124-3p
- rno-miR-15b-5p
- rno-miR-16-5p
- rno-miR-200a-3p
- rno-miR-203a-3p
- rno-miR-34a-3p
- rno-miR-34a-5p
- rno-miR-378a-3p

microRNA set: hair follicle morphogenesis (GO:0031069)
